Organism: Mus musculus
Source: Enrichr library CellMarker 2024
Set type: marker genes of a cell type
Resource: http://bio-bigdata.hrbmu.edu.cn/CellMarker/

Genes (35):
Ccr5, Cd247, Cd3d, Cd3e, Cd3g, Cd40lg, Cd74, Cx3cr1, Cxcr4, Cr2, Dnajc2, Fasl, Flt3, Foxp3, Ifngr1, Il12rb1, Il1r1, Il2ra, Il2rb, Il6ra, Il7r, Itgae, Itgav, Itgb3, Kit,
Klrd1, Mme, Nt5e, Plaur, Ptprc, Sell, Slamf1, Thy1, Tyrobp, Zbtb16

Set: T Cell Undefined Mouse
